# positive regulation of single stranded viral RNA replication via double stranded DNA intermediate

Organism: Gallus gallus
Source: Gene Ontology annotations
Aspect: biological process
Evidence codes: IEA electronic annotation

Any process that activates or increases the frequency, rate or extent of retroviral genome replication.

Genes annotated directly (1):
- TOP2B (topoisomerase (DNA) II beta): involved in, IEA

Identifier: GO:0045870
Synonyms: positive regulation of retroviral genome replication; up regulation of retroviral genome replication; up-regulation of retroviral genome replication; upregulation of retroviral genome replication
Parent terms: is a positive regulation of viral genome replication; is a regulation of single stranded viral RNA replication via double stranded DNA intermediate; is a positive regulation of RNA biosynthetic process
Regulates: positively regulates single stranded viral RNA replication via double stranded DNA intermediate
